CRTAM (Homo sapiens): relations recorded in curated interaction databases

CRTAM interacts with CADM1 (IntAct/DIP) [PMID 23871486].